sensitization
Homo sapiens, Harmonizome dataset GeneRIF Biological Term Annotations

An increased in a behavioral response to a repeated stimulus. For example, a shock to the tail of the marine snail Aplysia, to which the snail responds by withdrawing its gill, will result in increased gill withdrawal the next time the skin is touched. (Gene Ontology, GO_0046960)

Set type: biological term
Association: gene-biological term associations from literature-supported statements describing functions of genes
Measurement: association by literature curation

Genes (165):
MAP2K7, ITPR3, MAPK1, PIDD1, WEE1, RYR1, CHEK1, P2RX3, ASIC3, FKBP5, BCL2, FOXO1, ANXA2, FLG, HRAS, TERT, KMT2A, XRCC6, HSPB2, SLC6A4, IL10, LRP1, ADCY1, MMP9, DEFB4A,
TNC, PPARG, F2RL1, PTGDR2, ABCG2, XIAP, MIR449A, HLA-DRB1, ADCY2, DSG1, ADRB2, EFEMP1, ADAM33, STAT3, PPP1R12A, MAPK14, BRAF, TRPV1, ADH1B, FAS, CDK5, CAMK2A, BBC3, TLR9, IL22,
CDK4, VHL, ARHGEF11, STAT1, RNASE2, CHRNA5, HBA1, XAF1, PSMB5, TSPYL5, SLC2A1, NFKB1, FES, APEX1, ITGB3, FCER1G, USP28, SDHC, GRK2, TRPV4, NGFG, DUT, DOCK8, IL16, NLRP3,
PIEZO2, BRCA2, BAD, MICA, HDAC5, DRD2, QSOX2, NTRK1, KCNC4, BRCA1, GRIN1, YY1, GSTT1, NGF, PTPN6, CLDN1, PTGS2, TNFRSF10B, BIRC5, BAK1, CDKN1A, YBX1, MICU1, TNFSF10, NPSR1,
MTOR, TP53, BIK, HLA-A, NBN, MCL1, BDNF, CASP2, BAX, ROCK1, UBE2C, TTC5, PTEN, CNR1, SIRT1, IL12RB1, IFNG, RHD, HIF1A, PRKAA1, IL18, TLR4, HLA-B, EP300, RHOA,
JUN, TRPA1, STAT6, RAB4A, HSP90AA1, DISC1, TRPM8, IL9, TNFRSF10A, CCL5, IL4, CD209, TWIST1, RGS5, CCL22, KRAS, IL1A, TSLP, TLR2, NFE2L2, IL13, ACE, MS4A2, RPS6KB1, GNAS,
TRPV3, MGMT, ERBB2, CRP, ICOS, DNASE1L3, BCL2L11, ARHGEF12, HLA-DPB1, TNF, COMT, CYP2E1, GRIN2B, TP73, IL1R1
